GO term: perinucleolar compartment
Species: Candidozyma auris
Database: Gene Ontology annotations
Description: The perinucleolar compartment (PNC) is a subnuclear structure associated with, but structurally distinct from, the nucleolus. The PNC contains large amounts of the heterogeneous nuclear ribonucleoprotein complex (hnRNP) called hnRNP 1 (PTB). Many RNA binding proteins as well as RNA polymerase III transcripts are highly enriched in this compartment. PTB and pol III transcripts are required for the integrity of the PNC.
Identifier: GO:0097356
Synonyms: perinucleolar region
Parent terms: is a cellular anatomical structure; part of nuclear lumen
Aspect: cellular component
Evidence codes: IEA electronic annotation

Genes annotated directly (1):
- B9J08_004881: located in, IEA
